Organism: Schizosaccharomyces pombe
Source: Gene Ontology annotations
Aspect: molecular function
Evidence codes: ISO sequence orthology

Genes annotated directly (1):
- SPOM_SPAC4H3.08: enables, ISO

GO term: (3S)-3-hydroxyacyl-CoA dehydrogenase (NAD+) activity
Catalysis of the reaction: a (3S)-3-hydroxyacyl-CoA + NAD+ = a 3-oxoacyl-CoA + NADH + H+.
Identifier: GO:0003857
Parent terms: is a oxidoreductase activity, acting on the CH-OH group of donors, NAD or NADP as acceptor
